# positive regulation of glucose metabolic process

Organism: Canis lupus familiaris
Source: Gene Ontology annotations
Aspect: biological process
Evidence codes: IEA electronic annotation

Any process that increases the rate, frequency or extent of glucose metabolism. Glucose metabolic processes are the chemical reactions and pathways involving glucose, the aldohexose gluco-hexose.

Genes annotated directly: involved in, IEA (4):
IRS1 IRS2 PMAIP1 SLC45A3

Further genes annotated to more specific terms (18):
- CRY1 (cryptochrome circadian regulator 1)
- FOXO1 (forkhead box O1)
- PPP1R3B (protein phosphatase 1 regulatory subunit 3B)
- IGF1 (insulin like growth factor 1)
- PRKACA (protein kinase cAMP-activated catalytic subunit alpha)
- CTDSPL2 (CTD small phosphatase like 2)
- PPP1CA (protein phosphatase 1 catalytic subunit alpha)
- PRKAG1 (protein kinase AMP-activated non-catalytic subunit gamma 1)
- EPM2AIP1 (EPM2A interacting protein 1)
- PRKAG2 (protein kinase AMP-activated non-catalytic subunit gamma 2)
- PHKA1 (phosphorylase kinase regulatory subunit alpha 1)
- GCG (glucagon)
- DYRK2 (dual specificity tyrosine phosphorylation regulated kinase 2)
- DDB1 (damage specific DNA binding protein 1)
- PRKAG3 (protein kinase AMP-activated non-catalytic subunit gamma 3)
- NNMT (nicotinamide N-methyltransferase)
- INS (insulin)
- PTH (parathyroid hormone)

Identifier: GO:0010907
Synonyms: positive regulation of glucose metabolism
Parent terms: is a regulation of glucose metabolic process; is a positive regulation of carbohydrate metabolic process; is a positive regulation of small molecule metabolic process
Regulates: positively regulates glucose metabolic process
Child terms with annotated genes: positive regulation of gluconeogenesis (10); positive regulation of glycogen metabolic process (10)
